Organism: Homo sapiens
Source: Harmonizome dataset GeneSigDB Published Gene Signatures
Set type: PubMedID
Association: gene-PubMedID associations by PubMedID of publication reporting gene signature
Measurement: association by data aggregation

Genes (461):
ST7, SLC41A1, CEP83, IFT27, C11orf16, CDKL3, PURA, RFX3, SHANK2, DNAJB13, TSGA10, CFAP20DC, GON7, IFT38, CEP295, TMEM232, ARMC2, SRGAP3, NOL7, PIH1D2, SPATA6, DRC9, LINC01588, MORN2, LRTOMT,
DRC2, KIAA1549, TOGARAM1, AKNA, LRRC27, ENDOG, LRRC49, LRP2BP, OASL, IFT70A, FRMD8, UTP14C, DNAAF3, DZIP1, BBOF1, DNAJC27, FAM81B, IFT122, SLC25A14, ZC2HC1C, ARHGEF4, CFAP300, DRC3, CCT6B, IGIP,
CFAP299, STIL, DNAL1, MST1, ARMC3, CACUL1, SERPINI2, TMEM106C, USP13, CCDC30, NIPSNAP3B, CRACDL, CFAP95, DENND6B, ZFP36L2, CETN2, IQCK, MAP3K19, KCNE1, WDR38, ISM1, IFTAP, CFAP46, LRRC10B, KIF6,
TTLL6, TP73, RAB36, PPIL6, RANBP9, CCDC74A, DRC8, LHX2, OTUD4, SPATA17, CFAP107, TMCC1, CDKN2D, CDC20B, ARHGAP39, GAPVD1, ODF2L, JAZF1, FSD1L, PPP6R3, AGBL2, NPTX2, CAMK2G, ZNF606, HERC2,
PASK, ZNF837, PIERCE1, RABL2B, CFAP184, DNAI7, IQCH, ZNF625, CFAP52, DNAAF6, SHROOM2, NPHP1, PSME2, ODF2, SAXO2, FAM181B, CRY1, SPACA9, RAB9B, CFAP43, DYNLRB2, DNAI3, EFHB, PRR29, IK,
DNAL4, KIF3A, RHEBL1, MELTF, CFAP57, GPX8, REEP1, PRPS2, NUB1, DNAAF1, LRRC46, FBXL13, RIBC1, DNAH5, IFT70B, GPM6B, RNU1-1, SCARA3, TRIM22, TSPAN2, AIFM2, MDH1B, PSIP1, CFAP206, CFAP126,
ENKUR, SRI, CYTH3, CCDC39, FOXN4, CABCOCO1, CAMSAP1, SPEF1, COCH, CCDC87, CFAP45, NACC2, NEK11, PHTF1, WDR49, CEP350, IFT57, PCSK6, DNAAF4, GPATCH2L, MUC12, OTUD7B, ARL4C, CARINH, TUB,
JHY, PLK4, FAM149A, CCNO, MLF1, MIR548N, PCM1, C8orf48, NME5, LRRK1, PITPNM1, NUDC, SPATS2, TBC1D31, KIF9, NPHP4, APOLD1, SAYSD1, TUBB4B, CEP19, PAQR8, SPEF2, ABLIM2, HSP90AA1, TTC7B,
HECTD1, LINGO1, CYTH1, MORN5, RSPH1, H2BC11, SPMIP6, TTLL5, AKAP14, SAXO4, NOD2, DUSP19, WRAP73, REV3L, CFAP70, SPA17, CASTOR3P, SAXO6, RIBC2, KLHDC9, DNAI1, AK9, CLHC1, DHFR, TTC29,
C7orf57, GLIPR2, CEP78, MYCL, RMI1, CDK5R1, FBXO15, CASP8, MDK, SRP68, ABHD6, CCDC191, API5, EML6, TYRO3, CCDC40, ACTR6, RALGPS1, CIPC, CIAO1, CMPK2, SPATA33, ADGB, H2AC11, COG7,
DDX25, EPOR, TMEM231, ODAD2, CEP43, ARID4B, MICOS10, CDK2AP2, TMEM67, GPR137B, TEKT2, ZMYND10, EML1, IFT56, LIAT1, POC1A, WDPCP, MDM2, CFAP96, CEP128, ZBTB25, RSPH4A, RAB15, MAK, DNAH6,
MYH10, STRBP, CCDC89, CLBA1, NEK4, DCTN2, DNAH11, PHF10, EFCAB12, TBC1D24, ISCA2, CFAP53, CEP112, STOX1, NGEF, C16orf54, CFAP91, IFIT2, ALMS1, MEIG1, AGER, UNC119B, AIG1, MKX, PAQR4,
IFT74, HMOX1, ZNF346, IFT81, TTC12, P4HTM, ERCC1, SANBR, CYP2U1, ZBBX, TUBG1, SLC31A2, ATP9B, ROPN1L, CIMAP3, TXLNA, FOXJ1, IQUB, CFAP69, RSAD2, MIDEAS, TCF7, SNTN, AK8, CAPS,
DZANK1, SDHA, ZNF295-AS1, TRAF3, H3-3A, SAMD15, EFCAB6, KIF24, STON2, TTC21A, CLTC, CFAP210, RSPH9, ZFAND4, RAD9A, AK7, TTC16, IFT52, CFAP92, SPOP, CEP85, NGRN, CCDC78, CEP70, BMAL2,
RNF32, KLHL41, TMEM121, MAP6, POMT1, CFAP263, ZNF200, BRD3OS, FANK1, DNALI1, CFAP36, C5AR1, FAM229B, CIMIP5, E2F7, CC2D2A, TAFA2, RASAL2, TRIM73, DRC1, ABITRAM, HES6, DNAH7, FCHSD2, CYB5D1,
ODAD1, PPM1E, CAPSL, STPG1, ZNF587, PFN2, GPR107, USP32, RINT1, RPGRIP1L, TOGARAM2, BLTP3A, CCDC121, LCA5L, MSL3, NEK2, HYLS1, NAA38, RADIL, ZBTB21, CFAP119, LRRC23, ZHX3, SH3BGRL3, AGO2,
EFHC1, GBP1, VDAC3, PPP3R1, CFAP20, DNAI4, RPGR, IFT22, SCARNA13, CCP110, ANKS1A, B3GNT1, ZNF432, ERCC4, SUZ12, SEC61A2, IFT43, CAPS2, CDK20, TRIM24, DPCD, FAM163A, MACROH2A1, MTF1, CEP41,
CFAP276, XAF1, ARL6, LZTFL1, PKIG, CFAP90, RSPH14, NETO2, DNAH12, ZNFX1, LRWD1, SLC4A8, HEATR3, GSKIP, CFAP298, EFHC2, CEP120, CPLANE1, AZU1, LY6H, SPCS1, C1ORF134, CFAP251, PHOSPHO2, ZNF599,
RFX2, CCDC138, ZNF271P, C16orf46, RNF182, COPRS, PHF7, GOLGA2P5, PTPN22, BBS12, TEKT1

Set: 18794137-SuppTable1b
Study: PMID:18794137
Link: http://genesigdb.org/genesigdb/signaturedetail.jsp?signatureId=18794137-SuppTable1b
